Set: Osteomyelitis
Species: Homo sapiens
Database: Enrichr library Rare Diseases GeneRIF ARCHS4 Predictions
Set type: genes associated with a disease
Resource: https://www.ncbi.nlm.nih.gov/gene/about-generif

Genes (200):
ACSL1 ADA2 ADAM8 ADGRE2 ADGRE5 ADORA2A ALOX5 AMPD3 AOAH AP5B1 APOBR AQP9 ARAP1 ARHGAP27 ARHGAP30 ARRB2 BCL3 C3AR1 C5AR1 CASP5 CCR1 CCR5 CCRL2 CD14 CD274
CD300LB CD4 CD53 CD68 CD86 CEBPB CFP CHST15 CLEC4E CSF1R CSF2RB CTSS CTSZ CXCL16 CYBA CYBB CYTH1 CYTH4 DHX58 EFHD2 EHBP1L1 EHD1 ELF4 ELL EMILIN2
EVI2B FCER1G FCGRT FGR FMNL1 FOSL2 GBP2 GMIP GNAI2 GPR132 GPR84 GPSM3 GRAMD1A GRN HCAR2 HCK HCLS1 HELZ2 HK3 HLA-A HLA-B HLA-E ICAM1 IFI30 IFNGR2
IL10RA IL17RA IL6R IRAK2 IRF1 IRF5 ITGAX LACTB LAPTM5 LCP1 LCP2 LGALS9 LILRA6 LILRB1 LILRB2 LILRB3 LILRB4 LITAF LRRC25 LSP1 LYN MAN2B1 MAP2K3 MAPKAPK2 MGAT1
MOB3C MPEG1 MSC MX2 MYD88 MYO1F MYO1G MYO9B NADK NCF1 NCF1B NCF1C NCF2 NCF4 NCKAP1L NFAM1 NFKB1 NFKB2 NFKBIE NINJ1 NOD2 NPL OGFR OSCAR PARP10
PARP12 PFKFB3 PIK3AP1 PIK3R5 PILRA PIM3 PLAUR PLBD1 PLCB2 PLEK PLEKHO1 PLEKHO2 PPM1M PPP1R18 PRKCD PSAP PTAFR PTPN6 PTPRE RAPGEF1 RASSF5 RELB RELT RHOG RIN3
RNF19B RPS6KA1 SBNO2 SECTM1 SH3BP1 SIGLEC1 SIGLEC14 SIGLEC9 SIRPA SLAMF7 SLC15A3 SLC2A6 SLC43A2 SMAP2 SOCS3 SOD2 SPI1 SQOR SRC STAT6 STK40 STX11 STXBP2 SUSD6 TAP1
TBXAS1 TCIRG1 TGFB1 THEMIS2 TICAM1 TLR2 TLR4 TLR8 TMEM127 TNFAIP2 TNFRSF14 TNFRSF1B TNIP1 TOM1 TRAF1 TREM1 TRIM25 TYMP TYROBP UNC93B1 VASP VAV1 VSIR WAS ZC3H12A
